microRNA set: positive regulation of pigment cell differentiation (GO:0050942)
Species: Homo sapiens
Database: miEAA, GO Annotations indirect mature

microRNAs (85):
hsa-miR-101-3p, hsa-miR-105-5p, hsa-miR-10a-5p, hsa-miR-1193, hsa-miR-124-3p, hsa-miR-1286, hsa-miR-1292-3p, hsa-miR-143-5p, hsa-miR-147a, hsa-miR-186-5p, hsa-miR-192-5p, hsa-miR-199a-3p, hsa-miR-199b-3p, hsa-miR-204-5p, hsa-miR-211-5p, hsa-miR-215-5p, hsa-miR-218-5p, hsa-miR-219a-2-3p, hsa-miR-222-5p, hsa-miR-2392, hsa-miR-26b-5p, hsa-miR-30b-5p, hsa-miR-3123, hsa-miR-3127-3p, hsa-miR-3129-5p,
hsa-miR-3133, hsa-miR-3176, hsa-miR-3187-3p, hsa-miR-3190-5p, hsa-miR-335-3p, hsa-miR-3612, hsa-miR-3925-5p, hsa-miR-3926, hsa-miR-3935, hsa-miR-3944-5p, hsa-miR-3976, hsa-miR-3977, hsa-miR-4252, hsa-miR-4287, hsa-miR-4435, hsa-miR-4477b, hsa-miR-4537, hsa-miR-455-3p, hsa-miR-4684-5p, hsa-miR-4685-3p, hsa-miR-4695-5p, hsa-miR-4701-5p, hsa-miR-4722-5p, hsa-miR-4781-3p, hsa-miR-4786-5p,
hsa-miR-484, hsa-miR-506-3p, hsa-miR-5088-3p, hsa-miR-548s, hsa-miR-561-3p, hsa-miR-5683, hsa-miR-570-3p, hsa-miR-576-3p, hsa-miR-588, hsa-miR-605-3p, hsa-miR-627-3p, hsa-miR-636, hsa-miR-6499-3p, hsa-miR-650, hsa-miR-6516-3p, hsa-miR-6516-5p, hsa-miR-665, hsa-miR-6756-3p, hsa-miR-6771-3p, hsa-miR-6790-3p, hsa-miR-6795-3p, hsa-miR-6818-5p, hsa-miR-6821-3p, hsa-miR-6826-3p, hsa-miR-6832-3p,
hsa-miR-6840-3p, hsa-miR-6843-3p, hsa-miR-6848-3p, hsa-miR-6849-3p, hsa-miR-6887-3p, hsa-miR-7853-5p, hsa-miR-7856-5p, hsa-miR-873-5p, hsa-miR-936, hsa-miR-942-5p
